GO term: diencephalon development
Species: Mus musculus
Database: Gene Ontology annotations
Description: The process whose specific outcome is the progression of the diencephalon over time, from its formation to the mature structure. The diencephalon is the paired caudal parts of the prosencephalon from which the thalamus, hypothalamus, epithalamus and subthalamus are derived; these regions regulate autonomic, visceral and endocrine function, and process information directed to the cerebral cortex.
Identifier: GO:0021536
Parent terms: is a animal gross anatomical part developmental process; part of forebrain development
Child terms with annotated genes: epithalamus development (3); subthalamus development (2); globus pallidus development (3); mammillary body development (2); thalamus development (15); hypothalamus development (30); pituitary gland development (41); diencephalon morphogenesis (6); cell migration in diencephalon (1)
Aspect: biological process
Evidence codes: IGI genetic interaction; ISO sequence orthology; ISS sequence or structural similarity

Genes annotated directly (3):
- Six3 (sine oculis-related homeobox 3): acts upstream of or within, IGI with Wnt1 (results in development of diencephalon) PMID:18094027
- Wnt1 (WNT family member 1): acts upstream of or within, IGI with Six3 (results in development of diencephalon) PMID:18094027
- Sema5a (sema domain, seven thrombospondin repeats (type 1 and type 1-like), transmembrane domain (TM) and short cytoplasmic domain, (semaphorin) 5A): involved in, ISS; ISO

Further genes annotated to more specific terms (83):
- Hes1 (hes family bHLH transcription factor 1)
- Nkx2-6 (NK2 homeobox 6)
- Gata2 (GATA binding protein 2)
- Wnt4 (WNT family member 4)
- Bax (BCL2-associated X protein)
- Tbx19 (T-box 19)
- Arx (aristaless related homeobox)
- Ctnnb1 (catenin beta 1)
- Srd5a2 (steroid 5 alpha-reductase 2)
- Kdm1a (lysine (K)-specific demethylase 1A)
- Rab3gap1 (RAB3 GTPase activating protein subunit 1)
- Pou1f1 (POU domain, class 1, transcription factor 1)
- Gli1 (GLI-Kruppel family member GLI1)
- Sox3 (SRY (sex determining region Y)-box 3)
- Fgf2 (fibroblast growth factor 2)
- Fgf10 (fibroblast growth factor 10)
- Prop1 (paired like homeodomain factor 1)
- Tcf7l2 (transcription factor 7 like 2, T cell specific, HMG box)
- Sema3a (sema domain, immunoglobulin domain (Ig), short basic domain, secreted, (semaphorin) 3A)
- Shh (sonic hedgehog signaling molecule)
- Gli2 (GLI-Kruppel family member GLI2)
- Plxna1 (plexin A1)
- Inhbb (inhibin beta-B)
- Atp1a3 (ATPase, Na+/K+ transporting, alpha 3 polypeptide)
- Wnt5a (WNT family member 5A)
- Duox2 (dual oxidase 2)
- Nr4a2 (nuclear receptor subfamily 4, group A, member 2)
- Isl1 (ISL1 transcription factor, LIM/homeodomain)
- Pou4f1 (POU domain, class 4, transcription factor 1)
- Hap1 (huntingtin-associated protein 1)
- Sox2 (SRY (sex determining region Y)-box 2)
- Chrnb2 (cholinergic receptor nicotinic beta 2 subunit)
- Grin3a (glutamate receptor ionotropic, NMDA3A)
- Zeb2 (zinc finger E-box binding homeobox 2)
- Ubb (ubiquitin B)
- Tal2 (T cell acute lymphocytic leukemia 2)
- Nrp1 (neuropilin 1)
- Olig2 (oligodendrocyte transcription factor 2)
- Nhlh2 (nescient helix loop helix 2)
- Ghrhr (growth hormone releasing hormone receptor)
- Smo (smoothened, frizzled class receptor)
- Drd2 (dopamine receptor D2)
- D130043K22Rik (RIKEN cDNA D130043K22 gene)
- Ogdh (oxoglutarate (alpha-ketoglutarate) dehydrogenase (lipoamide))
- Hesx1 (homeobox gene expressed in ES cells)
- Prdm13 (PR domain containing 13)
- Lrp6 (low density lipoprotein receptor-related protein 6)
- Nog (noggin)
- Kcnc1 (potassium voltage gated channel, Shaw-related subfamily, member 1)
- Nrp2 (neuropilin 2)
- Otx1 (orthodenticle homeobox 1)
- Pitx2 (paired-like homeodomain transcription factor 2)
- Gsx1 (GS homeobox 1)
- Aldh1a2 (aldehyde dehydrogenase family 1, subfamily A2)
- Ghrh (growth hormone releasing hormone)
- Rbpj (recombination signal binding protein for immunoglobulin kappa J region)
- Hmga2 (high mobility group AT-hook 2)
- Otp (orthopedia homeobox)
- Bmpr1a (bone morphogenetic protein receptor, type 1A)
- Ptchd1 (patched domain containing 1)
- Nkx2-1 (NK2 homeobox 1)
- Crh (corticotropin releasing hormone)
- Bmp4 (bone morphogenetic protein 4)
- Otx2 (orthodenticle homeobox 2)
- Pitx1 (paired-like homeodomain transcription factor 1)
- Lhx3 (LIM homeobox protein 3)
- Pax6 (paired box 6)
- Gbx2 (gastrulation brain homeobox 2)
- Bmp2 (bone morphogenetic protein 2)
- Bloc1s6 (biogenesis of lysosomal organelles complex-1, subunit 6, pallidin)
- Sema3e (sema domain, immunoglobulin domain (Ig), short basic domain, secreted, (semaphorin) 3E)
- Ncor1 (nuclear receptor co-repressor 1)
- Plxna3 (plexin A3)
- Rax (retina and anterior neural fold homeobox)
- Slc6a3 (solute carrier family 6 (neurotransmitter transporter, dopamine), member 3)
- Ncam1 (neural cell adhesion molecule 1)
- Pou3f2 (POU domain, class 3, transcription factor 2)
- Foxb1 (forkhead box B1)
- Ncoa1 (nuclear receptor coactivator 1)
- Creb1 (cAMP responsive element binding protein 1)
- Fgf8 (fibroblast growth factor 8)
- Uqcrq (ubiquinol-cytochrome c reductase, complex III subunit VII)
- Ndnf (neuron-derived neurotrophic factor)
